# OCUM1

Organism: Homo sapiens
Source: Harmonizome dataset DepMap CRISPR Gene Dependency
Set type: cell line
Association: gene-cell line associations by sensitivity of cell line to gene knockdown
Measurement: relative cell proliferation

cell line derived from stomach (Cancer Cell Line Encyclopedia)

Genes (762):
SMAD1, PCDH8, SFMBT1, TEX264, CYP1A2, SLCO2B1, GRIK4, ESRP1, FAM53B, MPC1, STX1A, TBXT, H1-6, SCYL2, EML1, THAP10, KDM6A, OR2C1, LILRB2, SCAMP5, VIPAS39, CLYBL, IL17B, AADACL4, DCUN1D2,
ANKK1, ARID3A, TRIM42, CSGALNACT1, ASB3, ZNF619, DGLUCY, TNNI2, ATP12A, SKI, SUSD4, TNF, CLINT1, FKBP3, ADAMTS19, GPR107, GLB1, KIF7, AQP9, AP1B1, TACC2, TSPAN18, ADAMTS8, BRD9, STMN4,
IQGAP1, ANKRD28, BCL9L, L3MBTL3, HOXA2, SLC12A1, TRIB1, EHF, GNAZ, RBM47, TMSB15A, ROBO1, SERPINB9, PACS2, NECTIN1, UTS2, NIBAN2, NGB, NFE2, GATA6, MAP3K21, CTAGE1, CTNNBIP1, KCNMB1, TMEM45B,
ZNF75A, CBX4, APOE, PHLDB1, AGO4, SLC25A35, PSD2, ALDH18A1, PHC3, FBXO28, RLN3, ATP8B3, FHIP2B, PLAAT4, FOSB, PMEPA1, VWA3A, DUSP6, KIF2A, PLEK2, SRPX2, GCM1, MYL12A, CELF6, FOXB1,
OVOL2, PERP, GGA1, SCAMP2, TMEM252, CLEC2L, AP3B2, ZNF623, IGSF10, PLLP, RFPL3, GPR176, LRRC20, ADAMTSL2, GLRX2, ID2, TAS2R19, SHARPIN, CRIP3, BAG4, KYAT1, KAT14, TTLL1, QTGAL, RING1,
SKIL, OR6F1, BEX3, EOLA2, AGR2, NUPR1, WDR11, DUSP4, CSRP2, CLEC11A, IDO1, ASCL2, NUCB1, TIPE1, MAP2K1, KRT18, CCDC40, ZFYVE26, CABIN1, CXCR5, S1PR4, OR56B1, CER1, SPG21, KLF6,
KLHL25, LYRM7, TOMM6, CCSER2, ATP2C1, CLIC2, EXOC7, SPART, PHF8, LTB4R2, DNPEP, VAMP3, MRGPRE, DLC1, AQP3, FAM117A, SLC35G3, SMAD4, HSPB7, WDR53, SSX1, APOA2, MPI, WDCP, GCH1,
FARP1, PLEKHH1, TMEM187, GRAMD2A, MTF2, SLC25A29, MLLT10, IFNA2, BCKDHA, FCN2, TUBB2A, RPS6KB2, EIPR1, ZNF783, ARFIP1, CCDC32, APLN, GRIA3, LMTK2, CCDC180, DNAJC5B, PRAMEF12, REEP6, NR1H2, IFNA21,
GLYR1, PRDM13, CYP21A2, TCF7L2, EIF4EBP1, DAZAP1, RSPH4A, NR1I3, AOC1, SHROOM1, HTT, NNAT, C21orf58, MOGS, ERLN, SESN3, ELK1, DAO, RCBTB2, TBC1D23, SCARB2, SPESP1, SDC1, PROZ, PLEC,
MINPP1, NIT1, OR2G3, CMC4, GNA15, TMEM171, INSR, OR1F1, TEX22, FAM120AOS, AP1M2, CPD, GPRC6A, ZMAT1, SYNE2, CALHM3, IFNW1, ZNF577, PARP1, MPC2, JHY, ARNT, EIF2AK4, OR2T8, IFIT1B,
MTAP, UBN1, SMOX, CAMKV, SEC23IP, HNRNPF, DOT1L, TPGS1, GANAB, EMILIN2, EPB41L5, LCE2D, KLF13, KCTD6, BEAN1, MID2, PRB2, APOBEC3A, NEO1, SLC25A30, CEP170B, STK40, MARCHF2, SLC6A16, VPS33B,
PFKM, ASB10, PCP2, ENTPD6, CENPQ, GPR50, RPH3A, PPP1R26, OCM2, EML5, PPP2R5E, OR9A2, ZNF354B, ZNF19, MTMR10, MEFV, KDM5B, CCDC74B, KAT6A, SNX19, FAM53A, PCIF1, SUCO, IFT122, ZNF461,
TRARG1, C1QTNF5, CDX2, TM9SF3, GRK7, FCHO2, TMEM63A, HOMER1, ABI1, SENP8, HIPK1, GID8, CDK13, LILRA5, SPANXN1, CCDC88C, MUSK, LCE3E, CDK2AP1, MAPK8IP3, NECAB2, HMCN1, CSK, CTSS, FZD9,
LGR6, NOS2, CYP4F12, MPND, STARD3, PAN2, OR5K3, BORCS6, GATA4, EZH2, NETO1, OR14I1, RAC2, IPO5, PTX4, IGDCC4, GJC3, PCM1, SZT2, CRAMP1, ARX, C2orf80, CTNNB1, CCP110, SDHAF1,
ITGAD, MACROH2A1, PLTP, NLRC4, NPW, ASTE1, WIZ, CYP4B1, ASNS, ENG, HEXA, KIF24, PROX1, APOC1, USP15, PSIP1, ANKRD52, OSR1, GRIP1, CDRT15L2, EME2, CHRNA4, EEA1, CDC50A, CCN6,
OR1J1, TMEM37, CBLL1, USP48, STKLD1, TRIM60, SLC68A1, TRIM71, SMIM2, UPK1A, PRAMEF20, DNAL4, OR6C75, ATG101, TPM1, MSI2, GBX1, NUP188, CNKSR2, CFAP95, RNF2, SPANXN3, NINJ2, MELTF, PDHB,
BOD1L1, C1GALT1, FABP12, NIPA2, CTBP2, FAM186B, TPSAB1, TCHHL1, SERPINA9, OR52E6, OR10Z1, RALGPS1, IREB2, ZNF562, NAA80, P2RX4, NMNAT3, ERICH5, MMP15, TDG, OR13F1, BMP4, DTX2, TP53AIP1, FURIN,
H4C6, TRPC4, VPS4B, CAMKK2, SYAP1, ACTL6B, ADNP, SERPINA5, ZDHHC1, TTC24, YAF2, FOXI1, UTRN, KIFC3, PPARGC1B, ST18, OR10AD1, PAXIP1, MGAT5B, PSG6, RANBP3, SMYD4, OR2M2, MAP1LC3B, ARK2C,
EVPL, RSF1, IFNA17, ATG9A, KRT71, ULK1, ACOT2, ZFPM1, OR9Q2, CFAP410, DDI1, MAN2C1, SLC25A11, CCBE1, UAP1, TUB, S100A8, CCDC134, DET1, OXLD1, RETREG3, SLC36A4, PRKD1, SOX9, ATP13A1,
TENT5B, ZBTB7A, RILPL1, RPRD2, PPM1E, ACD, FOXM1, OR2T35, DYNC2I1, DAOA, NECTIN4, AAK1, SAMD7, FAM117B, TRIM15, NXPE4, TSLIG2, KDM4A, MSS51, RTN1, GAL3ST1, IGLON5, ADGRA2, PSPN, PRDM15,
CLIP1, ADGRG6, CC2D1A, ZMYM2, KIF26A, PPP1R3F, BEX5, TNFSF14, NBEA, CEMP1, KAT2A, SLC1A5, DRG2, AQP6, PROSER2, SLC2A14, PRDM1, SMS, ELOVL3, KLHL12, OTUD5, ZNF589, VTN, UACA, PYGO2,
SYT9, UGT2B11, DRP2, PSG2, UPK1B, CDPF1, NBEAL2, EDC4, VCPIP1, CCNT2, PMM2, GREB1L, CCDC127, TSNAX, TBXAS1, UBE2Z, ZNF292, KIR2DL1, FCRL4, RB1CC1, SYT16, RAET1G, MAGEA6, REM1, EPS15,
TSC22D3, DAXX, VMAC, POLR3GL, SLC25A52, PTCRA, HSPA14, KXD1, FIBIN, RNF151, GLTP, QDPR, PYCR3, HDDC3, BMI1, SLC24A1, HES2, BTD, SLC33A1, PDS5B, METTL8, DAB1, LRRIQ4, TERT, NMUR1,
POLE4, GRPR, POPDC2, TTLL2, SPATA21, LRBA, COL12A1, H2BC10, ANKS3, GPR137C, IRS2, OR12D3, HHIPL1, MAEA, PCOLCE2, LHX3, MYD88, FSTL3, HDHD5, SPIRE1, PDYN, CCDC25, SDHA, CSPG5, IAPP,
IFNA8, PIANP, ABCC11, THAP12, TMEM132B, OR6C65, PTGES3, LAT, BARHL1, SERHL2, UNC45B, RCC2, LMTK3, TPPP3, UBE2L6, PWWP2A, PLA2G2D, SETD2, C19orf84, FBXW10, TCF25, SLFN13, SLC9A7, CLK2, OR4A16,
IFT80, MATK, GLT1D1, PRKX, ACTN1, ATP6V1G2, SLC9A3, PHF23, SLC26A9, HIVEP1, PTGIS, DCAF15, LCOR, PTAR1, CAMK1G, PAQR7, CTTNBP2, SLC39A14, PROKR1, SGTA, ZFP36L1, FAM120C, HMGB4, RABIF, FHL2,
VTI1B, ARL2BP, SHE, ANAPC7, RAB29, BOLL, SLC25A20, TRIT1, KCNV2, APH1B, PPIH, ZMIZ1, RIT2, DIS3L, FBXO7, AKAP10, CFAP70, GPR52, PRRG2, CYB5R4, HOXD13, H1-4, UBTD1, NCOA4, RAB1A,
YIF1B, MYSM1, OR2L5, FAM174B, CRYBA1, PUM3, EIF3K, ACAD8, SURF1, CEP290, STAG2, DRG1, GADL1, MEN1, AAGAB, OR51I2, NLRP1, ZNF200, ASAH2, FBP1, IFNA16, TMEM9, GZMB, NXPH2, DIO3,
CNOT7, SLC18A2, ASH1L, DPH1, CXXC1, TRIP12, PAPSS2, OR2A14, ZFX, KRTAP9-8, NKAPL, GOLGA6D, STEEP1, CEP85, EVI5L, SLC12A5, PRR35, IL1R2, PARD6G, ABCC12, DUSP26, DENND5A, UBR2, ZDHHC19, TIPE2,
NCKAP1L, LOXL1, NXPE1, ABCB10, OR1J4, PRR30, POU4F2, CDIP1, OR52E2, MED25, STARD3NL, SLC4A5, FCN1, ZNF837, RNF6, NAB1, ABCC9, RFPL2, FAHD2B, SHC1, SPRYD3, XIRP1, ATF7IP, FLII, KCNA1,
KRT86, TRIM62, UNC13C, H2BW2, DDX31, C22orf42, BRCC3, TM6SF1, DNAAF5, BAZ2B, SSBP2, UXS1

Link: https://depmap.org/portal/cell_line/ACH-000247
